Disease: congenital limbs-face contractures-hypotonia-developmental delay syndrome
Species: Xenopus tropicalis
Database: Alliance of Genome Resources disease annotations
Description: A syndrome that is characterized by congenital contractures of the limbs and face, resulting in characteristic facial features, hypotonia, and variable degrees of developmental delay and that has material basis in heterozygous mutation in the NALCN gene on chromosome 13q33.
Identifier: DOID:0081048
Synonyms: CLIFAHDD; CLIFAHDD syndrome; congenital contractures of the limbs and face, hypotonia, and developmental delay
Parent terms: is a autosomal dominant disease; is a autosomal recessive disease; is a syndrome; is a Muscle Hypotonia; is a Congenital Limb Deformities; is a Contracture; is a Developmental Disabilities; is a Craniofacial Abnormalities
Evidence codes: IEA electronic annotation

Associated genes (1):
- nalcn (sodium leak channel, non selective): implicated via orthology, IEA based on NALCN (Hsa), unc-77 (Cel)
